# PMC7334247-12031 2020 1490 MOESM2 ESM.xls-THAP1 F81L Vs wt-Gene Symbol THAP1

Organism: Homo sapiens
Source: Enrichr library Rummagene transcription factors
Set type: gene sets mined from supplementary tables of open-access papers
Resource: https://rummagene.com/

Genes (72):
- AR (androgen receptor)
- FOS (Fos proto-oncogene, AP-1 transcription factor subunit)
- TTC39C (tetratricopeptide repeat domain 39C)
- STC1 (stanniocalcin 1)
- RRAD (RRAD, Ras related glycolysis inhibitor and calcium channel regulator)
- PCDHB8 (protocadherin beta 8)
- TTC9 (tetratricopeptide repeat domain 9)
- PCED1B (PC-esterase domain containing 1B)
- IGSF3 (immunoglobulin superfamily member 3)
- PTGER4 (prostaglandin E receptor 4)
- COL5A1 (collagen type V alpha 1 chain)
- SNCA (synuclein alpha)
- DACT1 (dishevelled binding antagonist of beta catenin 1)
- H2BC13 (H2B clustered histone 13)
- BOK (BCL2 family apoptosis regulator BOK)
- PCDHB13 (protocadherin beta 13)
- SNX10 (sorting nexin 10)
- PITPNC1 (phosphatidylinositol transfer protein cytoplasmic 1)
- PDE7B (phosphodiesterase 7B)
- NAV1 (neuron navigator 1)
- CPEB1 (cytoplasmic polyadenylation element binding protein 1)
- STXBP1 (syntaxin binding protein 1)
- FGFR1 (fibroblast growth factor receptor 1)
- PLD1 (phospholipase D1)
- PRAG1 (PEAK1 related, kinase-activating pseudokinase 1)
- DOK5 (docking protein 5)
- FST (follistatin)
- CA12 (carbonic anhydrase 12)
- REPS2 (RALBP1 associated Eps domain containing 2)
- TAGLN (transgelin)
- PTN (pleiotrophin)
- PDE1A (phosphodiesterase 1A)
- MICB (MHC class I polypeptide-related sequence B)
- MCPH1 (microcephalin 1)
- KBTBD2 (kelch repeat and BTB domain containing 2)
- GRB14 (growth factor receptor bound protein 14)
- INSM1 (INSM transcriptional repressor 1)
- PDLIM2 (PDZ and LIM domain 2)
- ITGA7 (integrin subunit alpha 7)
- METTL27 (methyltransferase like 27)
- MATCAP2 (microtubule associated tyrosine carboxypeptidase 2)
- PRKG1 (protein kinase cGMP-dependent 1)
- CMBL (carboxymethylenebutenolidase homolog)
- GPX7 (glutathione peroxidase 7)
- COL13A1 (collagen type XIII alpha 1 chain)
- PLAT (plasminogen activator, tissue type)
- PIP (prolactin induced protein)
- CNTNAP5 (contactin associated protein family member 5)
- ICAM1 (intercellular adhesion molecule 1)
- RNF144B (ring finger protein 144B)
- SOD2 (superoxide dismutase 2)
- DPP4 (dipeptidyl peptidase 4)
- PNMA8A (PNMA family member 8A)
- MALL (mal, T cell differentiation protein like)
- CCL20 (C-C motif chemokine ligand 20)
- CNTNAP2 (contactin associated protein 2)
- LRRC7 (leucine rich repeat containing 7)
- C1S (complement C1s)
- AGPAT3 (1-acylglycerol-3-phosphate O-acyltransferase 3)
- PSEN2 (presenilin 2)
- NAT2 (N-acetyltransferase 2)
- ZFP69 (ZFP69 zinc finger protein)
- LIFR (LIF receptor subunit alpha)
- NMU (neuromedin U)
- MICA (MHC class I polypeptide-related sequence A)
- PNMA2 (PNMA family member 2)
- MEST (mesoderm specific transcript)
- NAT1 (N-acetyltransferase 1)
- NEGR1 (neuronal growth regulator 1)
- BAMBI (BMP and activin membrane bound inhibitor)
- CDKN2A (cyclin dependent kinase inhibitor 2A)
- TM4SF19 (transmembrane 4 L six family member 19)

Study: PMC7334247
